# type I complement component 8 deficiency

Organism: Xenopus laevis
Source: Alliance of Genome Resources disease annotations
Evidence codes: IEA electronic annotation

A complement deficiency that is characterized by deficiency of the alpha subunit of complement protein 8, which causes increased susceptibility to recurrent bacterial infections, especially to Neisseria meningitidis, and has material basis in autosomal recessive inheritance of mutation in the C8A gene, which produces the alpha subunit of complement component 8 important in forming membrane attack complexes.

Associated genes (1):
- c8a.L (complement C8 alpha chain L homeolog): implicated via orthology, IEA based on C8A (Hsa)

Identifier: DOID:0060301
Synonyms: C8AG DEFICIENCY; C8 ALPHA-GAMMA DEFICIENCY; C8A-RELATED CONDITION; C8D1; C8 deficiency type I
Parent terms: is a hypersensitivity reaction type III disease; is a complement deficiency
